Organism: Caenorhabditis elegans
Source: Alliance of Genome Resources curated wild-type expression

Genes expressed here (1):
- dig-1 (Mesocentin): (Nematoda Life Stage, in situ reporter) PMID:16887823

Structure: SM3L.apa
post-embryonic cell of pedigree SM3L.apa
Identifier: WBbt:0007341
Parent terms: is a post-embryonic cell
